ZNF853 (zinc finger protein 853)
Homo sapiens, ChEA3 tissue library, muscle

Content: genes co-expressed with the factor in samples of this tissue

Co-expressed genes (300):
ZNF784, LRRC20, FOXO4, FXYD1, MVB12B, CACNG6, DUSP26, SIRT3, EEF1A2, PIP4K2B, TMEM143, CHRNA10, PLPP7, GAMT, DYRK1B, FITM1, ILRUN, ALDH4A1, PPP1R1A, C22orf39, PROB1, HADH, ST3GAL3, FBXW4, PDK2,
NGRN, UBAC1, PPM1J, BAG1, STBD1, CACNG1, DENND4B, ARX, PTP4A3, PLAAT1, DBNDD2, ACADS, CBX7, ATG4D, COX6A2, LRRC14B, TMEM52, SCN1B, TMEM38A, CTDNEP1, ASB10, FASTK, DYNLL2, SLC24A3, IDH2,
MRPL38, PTGES3L, LBX1, MDH2, MAF1, TMOD4, LDHD, REPIN1, ADSS1, SLC25A11, KCNA7, MYOZ3, ACO2, KLHDC3, TADA2B, SYPL2, SEMA6C, TLE2, CRAT, CNKSR1, NKAIN1, TEF, GOT2, RCSD1, RSAD1,
MACROD1, SMDT1, CLYBL, VPS4A, ATP5F1D, RNF10, ZNF865, KLHL38, ALDH5A1, DUSP28, ORAI1, NMNAT3, DVL1, DMTN, ECH1, KBTBD13, RBM38, NLRX1, USF2, KCNJ12, RILP, PEX5, FHL3, SAMM50, ZNF672,
IPO13, CCDC69, SRRD, GYG1, NEURL1, SHISA4, GSTM4, HDAC11, ASB16, ANKRD23, ACHE, DUSP29, TSPAN7, PANK4, SDHA, WDR62, HIF1AN, FAM50B, LMO1, QDPR, ARAF, TMEM201, MAOB, OGDH, TLE5,
PHYH, VWA7, RTN2, TCEA3, SPSB3, THRA, UBE2D4, MAP2K7, DEXI, ASB12, CNNM4, CMBL, RPL3L, HJV, COQ9, CDNF, CYC1, SYNPO, DCAF11, NDUFV1, UCKL1, SEMA4D, ATPAF1, C11orf71, MIEF2,
UBE2QL1, FAM220A, ENDOG, MTARC2, MAPK12, IMPA2, IL17D, ART1, WDTC1, ALKBH5, NDUFS2, ACAD8, GPT2, ALKBH7, PPP1R3F, TBX1, PEBP4, PCIF1, FAAH, SDR39U1, ECI1, TFEB, C19orf47, CAMK2A, BTBD6,
BCKDHA, PRSS56, MEF2D, FAM78B, TCAP, UPK3A, MB, EIF4E3, STARD10, ZNF358, CPTP, NTF4, KCTD2, CS, FHOD1, ZNF76, ESRRA, MYLK2, POPDC3, PLA2G4F, MFN2, DECR2, CLUH, KCNJ11, IDH3B,
TM6SF1, PHKG1, MYADML2, NATD1, CAMK2B, USP2, C6orf136, CLIC5, SH2B2, SYNGR2, PGM1, LINGO4, NIPSNAP3B, FAM89B, PMF1, ST6GALNAC2, RGMA, DCAF5, KCNS3, RXRA, SLC29A2, JPH2, TCF15, AKAP1, PNMT,
TNNC2, NDRG2, RASD2, MTFR1L, TRIM7, NT5M, OSBPL1A, UBL4A, NIPSNAP2, GTPBP6, AIMP2, PTGES2, PRKN, ACOT2, ANK1, FBXL17, DCUN1D2, PYGM, GDF1, ZNRF1, RMND5B, UQCRC1, CRY2, ECSIT, SBK1,
RNF157, STK25, ACADVL, DUSP13B, TRAK1, MAMSTR, COX5A, MAP3K10, RPUSD4, TAL2, MED24, UQCRFS1, COQ8A, MCRIP2, DHPS, RPP25L, ACTA1, CARM1, EEFSEC, COX10, PWWP2B, COQ10A, SATB1, USP19, GYS1,
NOL3, MYL2, AMIGO1, SETD3, STAC3, LSMEM1, SGCA, ARHGEF10L, MRPS24, CPT1B, LRRC47, PGAM2, FRS3, MECR, DNAJB6, DUSP3, FBP2, CHCHD10, SLC25A4, DNAJB5, LIN7B, NUDT8, PPP3CB, JPH1, CA4
